Organism: Homo sapiens
Source: Harmonizome dataset HMDB Metabolites of Enzymes
Set type: metabolite
Association: protein-metabolite associations by manual literature curation
Measurement: association by literature curation

Genes (10):
- HEXB (hexosaminidase subunit beta)
- GLB1 (galactosidase beta 1)
- NEU1 (neuraminidase 1)
- B4GALNT1 (beta-1,4-N-acetyl-galactosaminyltransferase 1)
- NEU4 (neuraminidase 4)
- LCT (lactase)
- GM2A (ganglioside GM2 activator)
- ST3GAL5 (ST3 beta-galactoside alpha-2,3-sialyltransferase 5)
- HEXA (hexosaminidase subunit alpha)
- NEU2 (neuraminidase 2)

Gene list: Ganglioside GA2 (d18:1/26:1(17Z))
Link: http://www.hmdb.ca/metabolites/HMDB04895
